# guanine import across plasma membrane

Organism: Escherichia coli K-12
Source: Gene Ontology annotations
Aspect: biological process
Evidence codes: IDA direct assay; IMP mutant phenotype

The directed movement of guanine from outside of a cell, across the plasma membrane and into the cytosol.

Genes annotated directly (2):
- ghxP (guanine/hypoxanthine transporter GhxP): acts upstream of or within, IMP PMID:24214977
- ghxQ (guanine/hypoxanthine transporter GhxQ): acts upstream of or within, IDA PMID:24214977

Identifier: GO:0098710
Synonyms: guanine import into cell
Parent terms: is a import across plasma membrane; is a guanine transmembrane transport
